Organism: Danio rerio
Source: Gene Ontology annotations
Aspect: biological process
Evidence codes: IBA biological aspect of ancestor; IEA electronic annotation

Genes annotated directly (3):
- ggcx (gamma-glutamyl carboxylase): involved in, IBA
- nqo1 (NAD(P)H dehydrogenase, quinone 1): involved in, IEA
- vkorc1: involved in, IEA; IBA

Further genes annotated to more specific terms (1):
ubiad1

GO term: vitamin K metabolic process
The chemical reactions and pathways involving any of the forms of vitamin K, quinone-derived vitamins which are involved in the synthesis of blood-clotting factors in mammals. Vitamin K substances share a methylated naphthoquinone ring structure and vary in the aliphatic side chains attached to the molecule.
Identifier: GO:0042373
Synonyms: vitamin K metabolism
Parent terms: is a ketone metabolic process
Child terms with annotated genes: vitamin K biosynthetic process (1)
